stallimycin
Homo sapiens, DrugCentral

Targets (4):
- ESR1 (estrogen receptor 1): pIC50 7.7; nuclear hormone receptor
- ESR2 (estrogen receptor 2): pIC50 7.7; nuclear hormone receptor
- HRAS (HRas proto-oncogene, GTPase): pIC50 6.7; cytosolic other
- TOP1 (DNA topoisomerase I): pIC50 5.57; enzyme
